Disease: persian gulf syndrome
Species: Homo sapiens
Database: Rat Genome Database disease ontology annotations
Description: A syndrome affecting returning military veterans and civilian workers of the Gulf War.
Identifier: DOID:4491
Synonyms: gulf war syndrome
Parent terms: is a syndrome; is a Occupational Diseases
Evidence codes: EXP inferred from experiment

Genes annotated directly (1):
- PON1 (paraoxonase 1): EXP from CTD PMID:10373407
